# KALS1

Organism: Homo sapiens
Source: Harmonizome dataset CCLE Cell Line Gene Mutation Profiles
Set type: cell line
Association: gene-cell line associations by mutation of gene in cell line
Measurement: gene mutation by hybrid capture sequencing

Genes (87):
- MAP3K5 (mitogen-activated protein kinase kinase kinase 5)
- KAT6B (lysine acetyltransferase 6B)
- CACNB2 (calcium voltage-gated channel auxiliary subunit beta 2)
- MAF (MAF bZIP transcription factor)
- ADAM28 (ADAM metallopeptidase domain 28)
- FMN2 (formin 2)
- PDGFRB (platelet derived growth factor receptor beta)
- NAV3 (neuron navigator 3)
- RPS6KL1 (ribosomal protein S6 kinase like 1)
- CEP43 (centrosomal protein 43)
- FLT4 (fms related receptor tyrosine kinase 4)
- NCOA4 (nuclear receptor coactivator 4)
- GRIA3 (glutamate ionotropic receptor AMPA type subunit 3)
- PDGFRA (platelet derived growth factor receptor alpha)
- MAP3K1 (mitogen-activated protein kinase kinase kinase 1)
- AAK1 (AP2 associated kinase 1)
- NF1 (neurofibromin 1)
- CTBP2 (C-terminal binding protein 2)
- RBM15 (RNA binding motif protein 15)
- LRP1B (LDL receptor related protein 1B)
- AURKC (aurora kinase C)
- RAPGEF2 (Rap guanine nucleotide exchange factor 2)
- HNF1A (HNF1 homeobox A)
- RECQL4 (RecQ like helicase 4)
- GLI3 (GLI family zinc finger 3)
- PTPRD (protein tyrosine phosphatase receptor type D)
- VEGFC (vascular endothelial growth factor C)
- NPRL2 (NPR2 like, GATOR1 complex subunit)
- BTG1 (BTG anti-proliferation factor 1)
- TP53 (tumor protein p53)
- ASPH (aspartate beta-hydroxylase)
- PIK3R2 (phosphoinositide-3-kinase regulatory subunit 2)
- RICTOR (RPTOR independent companion of MTOR complex 2)
- MLKL (mixed lineage kinase domain like pseudokinase)
- SMO (smoothened, frizzled class receptor)
- PLCG1 (phospholipase C gamma 1)
- ALPK1 (alpha kinase 1)
- KLK7 (kallikrein related peptidase 7)
- ITPR1 (inositol 1,4,5-trisphosphate receptor type 1)
- FN1 (fibronectin 1)
- CHD5 (chromodomain helicase DNA binding protein 5)
- RPS6KA5 (ribosomal protein S6 kinase A5)
- DYRK4 (dual specificity tyrosine phosphorylation regulated kinase 4)
- TEC (tec protein tyrosine kinase)
- NFIA (nuclear factor I A)
- PDE4DIP (phosphodiesterase 4D interacting protein)
- MAML3 (mastermind like transcriptional coactivator 3)
- MAP3K14 (mitogen-activated protein kinase kinase kinase 14)
- ETV1 (ETS variant transcription factor 1)
- MAPK7 (mitogen-activated protein kinase 7)
- NPM1 (nucleophosmin 1)
- ADGRG4 (adhesion G protein-coupled receptor G4)
- TRPS1 (transcriptional repressor GATA binding 1)
- NPR1 (natriuretic peptide receptor 1)
- FOXP1 (forkhead box P1)
- NCAM1 (neural cell adhesion molecule 1)
- CLTCL1 (clathrin heavy chain like 1)
- MAPK10 (mitogen-activated protein kinase 10)
- EPHA6 (EPH receptor A6)
- ITPR2 (inositol 1,4,5-trisphosphate receptor type 2)
- STAT6 (signal transducer and activator of transcription 6)
- CDKN2C (cyclin dependent kinase inhibitor 2C)
- GLG1 (golgi glycoprotein 1)
- ROBO2 (roundabout guidance receptor 2)
- BIRC2 (baculoviral IAP repeat containing 2)
- LATS2 (large tumor suppressor kinase 2)
- PTEN (phosphatase and tensin homolog)
- TAB2 (TGF-beta activated kinase 1 (MAP3K7) binding protein 2)
- ADCK1 (aarF domain containing kinase 1)
- MTOR (mechanistic target of rapamycin kinase)
- NR1H2 (nuclear receptor subfamily 1 group H member 2)
- NEK5 (NIMA related kinase 5)
- HIF1A (hypoxia inducible factor 1 subunit alpha)
- TMEM123 (transmembrane protein 123)
- TCF3 (transcription factor 3)
- PAX3 (paired box 3)
- MMP20 (matrix metallopeptidase 20)
- TGFB2 (transforming growth factor beta 2)
- NEK3 (NIMA related kinase 3)
- BMX (BMX non-receptor tyrosine kinase)
- MTCP1 (mature T cell proliferation 1)
- ERC1 (ELKS/RAB6-interacting/CAST family member 1)
- ILK (integrin linked kinase)
- TTN (titin)
- PKN1 (protein kinase N1)
- PRKDC (protein kinase, DNA-activated, catalytic subunit)
- PMS1 (PMS1 homolog 1, mismatch repair system component)
